mmu-miR-7006-3p
Mus musculus, DIANA-TarBase v9

Targets supported by HITS-CLIP (1):
- Odf2l (outer dense fiber of sperm tails 2-like)
